# TE8

Organism: Homo sapiens
Source: Harmonizome dataset CCLE Cell Line Gene Expression Profiles
Set type: cell line
Association: gene-cell line associations by differential expression of gene across cell lines
Measurement: gene expression by microarray

A immortal human esophagus-derived cell line cell that has the characteristics: Human cell line derived from esophageal cancer. Moderately differentiated squamous cell carcinoma. TKG0259(Deposited from Tohoku Univ.). (Cell Line Ontology, CLO_0051371)

High expression (263):
ADO, NRBF2, TLL1, CDK1, TTPAL, JMJD1C, CCDC6, REEP3, EFR3A, CYP24A1, ZNF365, CSTF2T, KLHL26, FLJ16779, ZNF7, KMT5B, SNORD114-3, MORF4L1, CIMAP1C, CAMTA1, ZNF572, FADD, FAM91A1, CNFN, EGR2,
IGF1R, ZNF16, ATAD2, PHF20L1, RTKN2, MINAR1, TMEM65, PTPRS, ARFGAP1, PPFIA1, ZNF252P, NTAQ1, TYW2, LOC100272217, LANCL2, DEFB126, B3GALT6, LOC100506314, YTHDF1, COL5A1, DCLK2, ZNF251, MEG3, SEC61G, MTAP,
ZNF250, YWHAB, MAML1, CCL7, LINC00313, SH3GL3, RNF139, NDUFS8, SLC22A17, C1QTNF12, FNDC10, SLC17A7, SIRT4, TCFL5, KIF1B, EGR4, MRTFA, WASHC5, TAF7L, IFNE, LHB, TOR1B, RHOBTB1, NSMCE2, SPIN1,
EDF1, KCNG1, NDUFB9, COMMD5, DENND2B, C5AR1, SURF4, RPL8, ALKBH6, CARNS1, SLC5A12, KPTN, GID8, SPDL1, LINC00597, MAP3K4, NUDT10, SEC11A, CRLF1, DIO3, DNAJC5, NKAIN4, WBP2NL, SENP8, DNM1,
TBC1D13, TRIB1, MAPRE1, ZER1, DPM1, NAP1L2, KCNK15, RC3H2, CILP2, ENPP6, FBXL21P, CTSV, ARID5B, GABRD, PSMA4, CLSTN1, IFT52, VAPB, ARIH1, PCDHB10, KIAA1191, KRT75, IL11, ZFYVE1, COMP,
GOPC, FXR1, HTR2C, ZNF469, TSBP1, GABARAPL1, CCN5, STK38L, MOB2, GAPVD1, CALML3, COPB2, CYCS, MTOR, ADAMTS13, AKAP13, AP2M1, LRFN3, BCAS4, PTPA, WDR25, SYNM, CTTN, PCP4L1, MEGF8,
CHKA, EGFR, MIR31HG, BRD3, APCDD1L, BMAL1, LUZP1, EGR1, DIP2B, SEC62, FBXW2, ARMCX3, TUBD1, GNB5, FOSB, PCMTD2, MMP10, SQLE, CDH23, TSPAN3, RFLNB, TSPAN2, PDLIM7, ADNP, ZFTRAF1,
PHPT1, SALL4, PIP5K1C, EEF1D, NRBP2, GDF11, GFPT2, TCEA2, HPCAL4, LOC728819, MAF1, FAM182B, CHRNA9, IFT80, AKAP3, AJAP1, ROS1, CCT6A, MAGT1, NDN, TBC1D2B, PTK2, ARC, FAM53A, ELP4,
ELMO2, PANK4, CAPN6, VWA1, HSF1, CAMSAP1, ST3GAL1, SS18L1, TPPP3, GADD45B, STAU1, CCN4, PDCL, SARDH, KCTD17, FITM2, UNC45A, PDP1, CCND1, UBE4B, GLIPR2, CLSTN3, RABAC1, CUL4B, FAM53C,
KLHL24, SORCS2, NR4A1, VPS13A, CD99L2, PARP11, GFRA3, FUBP3, HSPA2, GPR107, NKX2-5, ZNF34, SMCO3, CSTF1, ERP44, TRIML2, CCNL2, GPX3, UBE2B, LOC100289361, ALOX12, DBN1, SEC16A, TLCD3A, FNDC11,
FAM43B, SEC14L4, VPS53, GSDMD, LRRTM2, IGFL1, BEGAIN, ARHGAP39, MLF2, IGFL2, SUMO1, RTF2, ADIPOR2

Low expression (1342):
TNR, TTN, ROBO2, CDX1, WFDC9, HGF, CLPS, CCDC70, CCDC30, TEX47, SLC22A7, ZNF625, SCML4, CPS1-IT1, AIPL1, NPHP3-AS1, MRM1, LAMB4, CACNB4, AIRE, ABCB5, PIGR, SLAMF9, CR1, GPR173,
GFAP, GABRR3, KLHL14, FFAR2, NRAP, SIRPB1, NRAD1, VWA3B, DPT, IL22RA2, SYNPO2L, SV2B, SGCD, LINC00347, OTOGL, C4orf17, IQCF5, TRIM10, IZUMO2, RFPL1, IMPG1, DNAJC5G, KRTAP1-3, STAC2, TRAV23DV6,
GYPA, ABCC13, NR0B1, UNC5C, ADCY2, TRPV2, LOC728743, GRIA3, SIGLEC7, SPRR4, IL33R, FOXN4, AQP4, GABRB2, CYP2A6, CSNK1G2-AS1, CD4, IL5RA, TEKTL1, SPINK4, GRIK5, PPDPFL, TAS1R1, LOC100129935, GIMAP8,
CSN1S2AP, CBLN2, FPR2, KRTAP8-1, MALRD1, RP1L1, CRP, GPR55, FCAMR, TRIM42, EQTN, CD28, SLC7A14, ODF4, SOSTDC1, CTAG2, CA1, SERPINB12, CXorf38, ABI3, ADAMTS5, ENPP3, TRPM3, SLC8A3, KCNH7,
SFTPC, TLR10, SLC9C2, TTLL10, FBXL19-AS1, CATSPERT, TBX6, LOC100128993, CALCA, SPIB, HNF4A, EPHA7, ATXN8OS, IRAG1, PTPRB, TCF21, GNRHR, SLC5A5, CA5BP1, TTTY15, AQP2, SCNN1A, FBXO40, P2RX2, GPR6,
CLDN19, TNN, NLRP8, SH2D4B, MAGEB18, FER1L6-AS1, TDRG1, MBD2, PKD1L1-AS1, MYBPC1, MYOZ3, PIEZO2, PARP15, PER3P1, LRP2, TRIM67, FLNB-AS1, CLEC14A, NEUROD1, GLYAT, CA5B, TM6SF2, RNF208, CLDN18, SH2D1A,
PRRX1, LRRC43, CACNG6, LY86, CBLN4, GIMAP1, CYP2A13, MOBP, CASP10, TKTL2, IL25, FAM186A, LINGO2, CADPS, IDO1, HPX, LOC100652911, CLEC12B, UNC80, CYMP, GFRA1, BCL2L14, DNASE1L3, HRH2, OMG,
VN1R5, NTRK3, CD248, LOC100507391, RFX4, FGL2, CNGB3, SLC5A2, NMUR1, HLA-DOA, ADCY10, INSM2, PRDM14, ST8SIA3, PDE6G, RNASE11, TEX35, GUCY2F, ABCG8, RARB, NEGR1, SPATA31E1, FBXO39, PLAAT2, CBARP,
GTSF1L, CACNA2D1, OR51E2, RAET1E, AMER3, CDH19, CYSLTR1, FLI1, LINC00301, KIF25, BEND2, CYP11B1, CDH9, GLP1R, TMEM252, C6, IL21R, KLHL32, NCR2, KCNE3, ACVRL1, LINC00593, SLC7A13, ABCA8, RNF186,
LOC151760, CAMKV, CPXM2, MUC7, GPR26, LOC100134368, CLDN17, CLIC5, ADAMTSL1, SPHKAP, CEACAM21, GAD2, TAS1R2, CDH10, SERPINB8, AAA1, BCL6B, SCN2B, DCN, NLRP13, PAX3, C1orf105, BMP8A, SLC13A2, SCGB3A2,
KCNJ8, FAM107A, LOC284788, BHLHE22, FOXP2, ARPP21, LILRB2, FAM47A, CKM, LOC100505498, PCDHB17P, MYL1, KRABD1-AS1, GAB2, TSHB, KHDRBS2, OR5I1, SFRP4, GABRA1, CEACAM7, ALDH1A2, PDE1A, PTGER1, FNDC7, CIMIP1,
MYO16, WNT8B, NOX5, F5, OR2C3, THRSP, THEMIS, MYCT1, CLEC4C, KCNE4, PRSS58, ADCY4, CIMIP2B, MSR1, LOC100506371, FAM163A, LOC285768, DNAJC9-AS1, FAM20A, HTR2B, ADAMTS19, HPGDS, SPATA16, DHH, CT83,
C11orf87, LINC00299, SMYD1, LOC100507389, FLJ31104, TNP1, LINC00320, MAGI2-AS3, CASR, IL3RA, TRDN, GPSM3, GYPB, MROH2B, GALNT5, PPP1R2C, LOC285692, CASQ1, VIT, PCDHGA11, LSMEM2, FAM218A, CNDP2, KRTAP2-1, PTGFR,
C1orf94, GCK, C20orf173, SHISAL2A, LOC284798, ZNF491, LOC339874, CCDC13, GHSR, OPCML, KRT73, OLIG2, IL1R2, BRD7P3, SLC19A4P, MAGEB4, CDHR5, HAPLN1, ALOXE3, PHKA1-AS1, PHYHIP, SRRM4, GZMH, LOC145837, IRS4,
BRWD1-AS1, LINC00319, LINC00330, AGXT2, NOL4, KRTAP2-2, SOHLH1, GALNT13, ZNF549, TIRAP, DRC1, CCDC116, PCDH11Y, CMKLR1, CD84, ZNF93, APOB, MIA2, HS3ST2, LOC100505851, ABCA9, IGKV1D-8, SSTR4, LOC100506016, TMEM156,
ZNF81, PTCH2, ITGB2, SLC6A19, HOXB5, KRTAP17-1, CTCFL, RIIAD1, PRSS36, SLC14A1, ZNF800, PCDHGC5, SPEM1, SPDEF, SFTPB, PCDHGC4, GPR85, RUNX1T1, APOA1, ANGPTL1, CYP8B1, TNFSF18, KCNS2, HS3ST5, SPRR2G,
TREH, OCLM, GALP, CTLA4, TAT, SHISA7, MUC4, ZNF100, TACR1, PECAM1, LOC100130872, AFF2, SOX11, TRIM78P, FCRL2, SPP2, ZNF80, DLGAP1, LINC02909, BCORP1, IQSEC3, CDSN, FAM135B, H2AP, HTR3A,
RARRES2, DCX, LCN8, GPR35, KCNA5, ART1, HOXB4, LOC285593, NPY4R, PRL, LRRC18, AFF3, CCDC197, TLR8-AS1, CCNP, KCNA6, MTCL3, KRT4, DEFB119, RBFOX1, ASCL1, GRM8, KRTAP4-2, SLC5A7, DNM3OS,
KCNIP2, GJA4, C20orf203, MYBPC3, ADRA1A, PTPRC, LOC100130111, ANGPT2, DIPK1C, LOC283914, COL11A1, LILRA5, S100G, GRIN2C, NELL1, CACNA2D4, MBD3L1, ZPLD1, GUCY1A1, IL22, HBBP1, CPO, ZNF626, LRTM3, VNN1,
TEX26-AS1, PKLR, LY86-AS1, KCNJ1, MRGPRX4, LINC00471, DLL4, ANKRD55, CTSE, CAMK1G, NEURL1, TM4SF18, KRTAP9-3, TAGAP, FHIP1A, RMC1, CDKL1, IKZF1, RHEX, TRIM15, HTR5A, ZC3H12B, NODAL, ZSCAN20, LOC100507616,
RGS4, LINC00445, WNT2, ONECUT3, DTNA, C1QC, FSHR, ZNF418, ITGA10, SLC11A1, MMRN2, LILRB3, RLN3, SLC34A3, SLC22A14, RHO, YWHAH-AS1, CLRN1-AS1, HIP1R, ZNF598, KIF6, HSD11B1, CFAP91, LOC100505727, PIK3CD-AS1,
TAAR3P, SNX20, CARINH, XIST, TENM1, LOC441601, MYOZ1, BEX1, KCNN2, TTR, ACRV1, EPCIP, FOXP3, SERPINA2, DPEP3, C9orf163, PRELP, GARIN6, SLURP1, C1QTNF7, CLDN15, PRND, TMEM139, CPED1, GPR137,
SLC30A8, SLC5A4, LMO3, NARS2, TKTL1, ASXL3, MPZ, ZKSCAN7, OAZ3, CLEC7A, KRT37, MGC34800, GUCA1C, PWRN1, TXLNGY, MYOZ2, GRM5, HTR1E, KRTAP4-4, GREP1, CCDC170, DRD2, CFAP53, LYPD4, KRTAP4-12,
GSTA3, ANKRD40, LOC100130503, SLC6A2, TPTE, TDRD9, STOML3, AVPR1A, TREM2, HTR1A, BEST3, CD177, PLA2G5, MPEG1, SPON1, LRTM2, PIGN, GCKR, TSPYL5, CSMD1, AICDA, MPL, CCL5, KRTAP4-5, ALDH3A1,
PRM3, ZNF91, PIK3R5, TRAV16, TGM3, PPEF2, CASQ2, SCARF2, SMPD3, MIR646HG, CLDN8, C3P1, TAAR8, CDHR3, RFPL1S, CABP2, CD1E, PPP3R2, GRIN2B, TRAJ28, ELAVL3, CD300LB, OR4N4, SPATS1, ZFY,
CA10, PIWIL1, ZNF662, CST5, GABRA4, OFCC1, SP140, LOC100507468, LOC644135, NEURL3, KRTAP4-6, LOC100507443, LRRC37A5P, FLJ25758, HCN3, LOC100505685, ENTPD1, NYAP1, SCN10A, PRR15L, CYP4B1, RMST, FGF14-IT1, IL16, GRM6,
TRAV34, ADGRE1, LOC100130264, MAGEE2, MARCHF9, STMN2, LIX1, MMP8, LOC100131655, LINC00314, LOC286149, TAAR9, PBOV1, LOC400692, SIGLEC6, KLK13, DCANP1, LOC284933, TMEM88, CIMAP2, OR8B2, GCG, FSIP2, TRPC7, NPHS2,
SCN7A, TRIML1, SPATA31F2P, CRISP1, PCDHGB7, TFEC, CDH6, IQCF3, OVOL3, SI, IL23R, RNASE2, NOVA1, BTLA, DYNLT5, CD300LD-AS1, UBXN10, CDKL5, SNCG, LOC149373, NXPE4, MAS1L, DEFB123, LINC00317, IHH,
LRTM1, CCIN, DOK5, RBPJL, PLCH1, SERPINA7, SSX3, NRXN1, GSTM5, ADM2, ZRANB2-AS1, DOK6, GCNT3, C17orf78, MYORG, OPN5, PTGIS, HSPB7, LOC100507654, FOLR2, KCNA2, C18ORF21, SLITRK2, NXPE1, SLC12A3,
CCDC40, CPA6, PGR, LINC00470, HNF1A, GOT1L1, PCDHA10, ZNF583, GRIN3A, GPM6A, TMEM119, KLF17, AMELX, DAZL, KDM5D, LTF, LHFPL5, TMEM108, C9orf152, CTNNA2, IGHE, B3GALT1, SCN4A, OPN4, PPP1R1B,
CRHBP, BAALC-AS2, BCL2L15, LOC286177, N4BP3, CRHR2, ASMTL-AS1, TMCO5A, TTC22, NARS1, SERPINB2, LPAR4, GRP, CACNG5, NPM2, CSF1, ZNF395, CCR1, LINC01148, AQP5, NHEG1, ZNF582, TRDC, MATN1, MPV17L,
PCDH17, HOXC12, SOX10, MRPL9, DEFB118, ZNF208, TATDN2, SPON2, MS4A14, WDR17, CFAP57, NMUR2, LRP1B, LOC100130964, CNTNAP5, EDDM3A, LOC100506725, TMC2, IL2RA, IL36RN, PLPPR5, AIF1, RGS8, ZNF708, KCTD1,
MAGEC2, RNF17, POU4F1, TSIX, MYT1L, IKZF2, FGF17, MS4A15, PDE6B, NEFH, CLEC3A, USP29, GJB4, SNX32, C21orf91-OT1, LORICRIN, LOC100506530, ZNF718, OR5AK4P, CD209, HEPACAM2, BPIFA3, SLC4A1, CD300LF, BTNL8,
SOX17, WWTR1-AS1, KLHL1, CTXN3, UPK1B, LOC648691, LOC100506851, LILRA2, FEV, RBFOX3, STYXL2, OR8D1, PDE6A, PIK3CG, VAT1L, KLHL31, BRS3, CLEC4D, ADGRB3, ZNF660, SLC5A1, FREM1, RIMS1, DERL3, OR12D3,
GPR15, FGF21, PLCXD3, KCNH1, SPATA31H1, SSTR3, CNGA3, C6orf58, SLC38A3, CORO7, POU2F2, PLA2G4F, SLC28A3, ERVW-1, LOC100130548, PTH2, MS4A6A, VN1R2, TRAV12-2, TMEM35A, WFIKKN2, RGR, TRAV12-1, INA, CES5A,
THSD7A, REG1CP, OR51I1, TBX10, MCHR2, LOC284865, SLC22A16, ASB16, LOC401134, LOC340074, GUCA1A, MBP, LURAP1, RTP3, FGD2, SEMA5B, CLVS2, NHERF4, CFAP276, HNF1B, CORIN, CHRM5, DBH, GJD2, ABHD16B,
ZFPM2, TEX26, USF1, TCAM1P, TOGARAM2, LOC728485, PROKR2, TMEM239, TTTY11, CETN1, RD3, TNFSF8, BMP15, DIPK2B, SAMSN1, L1TD1, GPD1, WNT1, CCDC196, CYTL1, TEX101, LHCGR, SERPINI2, KLF15, SLAMF6,
AGXT, TAS2R16, SOD3, D21S2088E, ATXN3L, TERB1, ATP4B, PLEK, LOC338963, FSCB, LOC388882, BMP5, ICOSLG, ZNF254, LINC00589, LOC100130502, C16orf82, ECEL1, C10orf95, PTPRD, OPRM1, AHSP, MS4A2, IKZF3, CYP1A2,
TRAV6, MPO, EVI2B, GABRG2, DIRC1, JARID2-AS1, KRTAP4-11, GAB4, SCTR, SYT5, DDC, BCAN, TGM6, MYLK4, MS4A7, GRAP, GRIA4, TFF2, KRTAP9-9, ZG16, GRM7, SRI, SSX1, VNN3P, KCNJ9,
FPR3, TMEM229B, LOC339666, LOC100506405, TTLL9, RXFP1, KCNG2, ABRA, ELSPBP1, PLEKHG6, TPH2, HOXB-AS3, OR7D2, C20orf144, PDX1, TAS2R5, DMRTB1, ABCB11, PPBPP2, RIOK3, DCC, GRPR, FHL5, ATP6V0D2, SLC25A2,
MMP16, KIF5A, TCL6, INHBC, LINC00458, PEG3, APOBEC3D, ZNF221, GABRB3, CCR8, DKK4, SLC2A4, SLC1A2, PCDHA3, CLCNKB, KRTAP4-8, MYLK2, P2RY4, FGR, ANKRD53, TRIM31, KIF9, AGTR1, FAM124B, G6PC1,
CACNA1S, GPR15LG, CCR9, PDZRN4, UTY, TEDDM1, VPS50, CLEC1B, FMO2, FCER1G, OR2H1, CALB1, KERA, MIIP, DYNLT2, SPTB, IGHD, ANKAR, FGF7, HIF3A, LINC00550, CRX, KIAA1328, BTNL3, VSIG2,
CCL21, LOC100507403, FMO1, OTC, OR8G1, PRSS55, CCDC62, SOX5, LRRTM1, CNTN4, SIGLEC8, ATP12A, DOK2, TUBA8, ADARB2-AS1, TRAV21, LOC100505797, GPRIN3, OPN1SW, LOC100505474, MOV10L1, CD3D, PCYT2, CXCL10, BTN3A2,
PKHD1, IQCF4P, MYF6, TBC1D26, FRRS1L, CADM3, CCR5, TIGD4, LYVE1, ITGAL, NTM, ADAMTS12, AFAP1-AS1, GBP4, MAGEA4, SLCO1B3, PIP, LOC284661, IL4I1, ELAVL4, LRRN3, KCNJ16, PPP1R27, VWA5B2, CYGB,
TPPP2, OR1D2, WDR64, TBX2, CNTN2, TRPC2, PLIN1, SLCO2B1, CYP4Z1, LGALS14, WDR49, KAAG1, UBE2E1, LOC643733, LRRC36, RGSL1, WFDC11, HRH3, INPP5D, PTPRT, DDX25, TRAPPC8, CXCL17, POU3F2, PHETA2,
RASSF3, MAGEA10, DDX3Y, CYSLTR2, F2, LOC253573, DHODH, MYO3B, PTPN7, NEUROD4, CRAT, C5orf47, HYDIN, EPYC, PF4V1, KIF25-AS1, FLJ39080, TMPRSS5, LPO, TAAR1, PREX2, PRDM8, G6PC2, TRIM8, LBP,
DLGAP2, TMEM121B, CEACAM4, IFNL2, APOA5, LIPI, ANKRD33, SLAMF1, CA4, LENEP, TMEM225, LOC284648, BAHCC1, MGC27382, ADHFE1, MEGF10, POU4F3, LY9, PGM2, MRO, HAVCR2, MASP1, C10orf53, ULK4, ZNF717,
TBR1, DIO1, GPRC6A, PRM1, STAB1, NANOS2, PYY, CLEC4GP1, ASB12, HDX, DAOA, OR11A1, TREML3P, SLC4A4, TDH, LOC100128164, FAM215A, ZNF850, MYO18B, CLDND2, VGF, DSCAML1, WNT16, PRR30, OOEP,
MASP2, STARD6, LHFPL3, LOC221122, LOC100505478, TMPRSS12, CCDC141, ZNF135, CHRNA1, PRDM11, SLC38A5, SERPINB11, MTNR1B, PDHA2, CD300A, C1QA, ZNF229, LOC100506098, SACK1A, LSAMP, TSPO2, ZIM3, EXOC3L2, GPX5, ENAM,
PLA2G12B, LGALS12, MRPS23, FAM170A, RNF133, ZNF667, CCL4, LOC284080, GRIP2, SLFNL1, UMODL1-AS1, AANAT, CACNA1F, STUM, CTNND2, CX3CR1, SPATA31D1, SSMEM1, ADAD2, RHOH, ELANE, RRS1, KLLN, SCGB1A1, SPACA1,
LOC100506895, KRT84, ANGPTL3, SRGAP3-AS2, GALNT17, CBLIF, ESM1, KLK2, DENND1C, RPL13AP17, FOLR3, TAS2R7, CPLX2, TCN1, CFAP54, ARR3, FGF6, KNG1, CABP4, ARMC12, TSPYL6, LYZL4, SULT1C4, ESRRB, MYL2,
HEPACAM, LOC283731, TAAR2, CLEC5A, DGCR5, CIB4, ABRACL, PNMA8A, IFNL1, ZIM2, ZNF829, HTN1, TMPRSS13, PRAMEF11, ABCC12, RORC, FAM178B, SLC6A5, TRPM1, RPS6KL1, VWA3A, RGS1, HUS1B, MRPL11, SHISA9,
GTPBP6, SDR9C7, SLC67A1-AS, CD80, RASGEF1B, VPS11, RGS22, CDKN2A-AS1, ASCL3, HABP2, TAAR5, INO80D, NAT16, CYP2C18, RIC3, SPATA22, LINC00161, MIR4500HG, HLA-DQA1, GRIN1, LOC286370, SEZ6L, CBR3-AS1, TTLL6, DNM1P46,
LOC100505664, RANBP3L, NKAIN3, C20orf181, CLDN10, CIROZ, CST13P, TRAV10, ANKRD23, FAM30A, SEL1L2, C22orf31, DKFZp434L192, ZFP28, SLC51A, ADAMTS8, CFAP47
